Organism: Rattus norvegicus
Source: miEAA, GO Annotations indirect mature

microRNAs (5):
rno-miR-1-3p rno-miR-135a-5p rno-miR-150-5p rno-miR-290 rno-miR-342-3p

microRNA set: relaxation of vascular associated smooth muscle (GO:0060087)
